Organism: Caenorhabditis elegans
Source: TransmiR v3, literature

Activated microRNAs (1):
- cel-mir-48: PMID 18794350

Transcription factor: zag-1 (Zinc finger E-box-binding homeobox protein zag-1)
